Structure: blastomere
Species: Danio rerio
Database: Alliance of Genome Resources curated wild-type expression
Description: Cell that arises during cleavage and is partially cleaved, and located at the blastodisc margin prior to collectively forming the yolk syncytial layer (YSL) in the midblastula.
Identifier: ZFA:0000093
Synonyms: blastomeres
Parent terms: is a cell; part of blastodisc
Child terms with annotated genes: marginal blastomere (31); deep blastomere (15); superficial blastomere (16)
Aspect: zebrafish anatomy

Genes expressed here (220):
- acd: (Cleavage:4-cell, RNA in situ) PMID:35667242
- ackr3b: (Blastula:High, RNA in situ) PMID:18267076
- actb2: (Blastula:Dome, RT-PCR) PMID:19201018
- actc1b: (Cleavage:4-cell, RNA in situ); (Cleavage:8-cell, RNA in situ); 1 more
- acvr2aa: (Cleavage:2-cell, RNA in situ) PMID:15977175; (Cleavage:4-cell, RNA in situ) PMID:15977175; 1 more
- acvr2ba: (Cleavage:4-cell, RNA in situ) PMID:15977175; (Cleavage:2-cell, RNA in situ) PMID:15977175; 1 more
- admp (anti-dorsalizing morphogenic protein): (Blastula:Sphere, RNA in situ) PMID:11784095
- agbl5: (Cleavage:8-cell, RNA in situ) PMID:24743595; (Cleavage:4-cell, RNA in situ) PMID:24743595
- aggf1: (Blastula:512-cell, RNA in situ) PMID:23197652; (Blastula:128-cell, RNA in situ) PMID:23197652; 4 more
- agtpbp1: (Cleavage:4-cell, RNA in situ) PMID:24743595; (Cleavage:8-cell, RNA in situ) PMID:24743595
- alkbh4: (Blastula:High, RNA in situ) PMID:28924386; (Blastula:1k-cell, RNA in situ) PMID:28924386; 4 more
- amotl2a: (Blastula:1k-cell, RNA in situ) PMID:17293535; (Cleavage:2-cell, RNA in situ) PMID:17293535; 1 more
- ap1g1: (Blastula:1k-cell, RNA in situ) PMID:37108275
- aplnrb: (Blastula:Dome, RNA in situ) PMID:17336905; (Blastula:Sphere, RNA in situ) PMID:17336905
- apoeb: (Blastula:Sphere, RNA in situ) PMID:27910850
- atp1a1a.1: (Cleavage:2-cell, RNA in situ) PMID:16628609; (Cleavage:8-cell, RNA in situ) PMID:16628609
- atp6ap1b (ATPase H+ transporting accessory protein 1b): (Cleavage:2-cell, RNA in situ) PMID:26254189
- atrn (attractin): (Cleavage:2-cell, RNA in situ) PMID:28924386; (Blastula:Sphere, RNA in situ) PMID:28924386; 2 more
- aurkb: (Cleavage:4-cell, RT-PCR) PMID:32127635; (Zygote:1-cell, RT-PCR) PMID:32127635; 1 more
- b2ml: (Blastula:Dome, RT-PCR) PMID:19201018
- bcas2: (Cleavage:4-cell, RNA in situ) PMID:30482793; (Zygote:1-cell, RNA in situ) PMID:30482793
- bdnf: (Cleavage:2-cell, RNA in situ) PMID:11600319; (Cleavage:8-cell, immunohistochemistry) PMID:11600319; 2 more
- becn1: (Zygote:1-cell, RNA in situ) PMID:31823348
- birc5b: (Zygote:1-cell, immunohistochemistry) PMID:23637620
- bmb: (Cleavage:32-cell, immunohistochemistry) PMID:22863006
- bncr (bouncer): (Zygote:1-cell, RNA in situ) PMID:30190407; (Cleavage:2-cell, RNA in situ) PMID:30190407; 2 more
- brd4: (Blastula:256-cell, immunohistochemistry) PMID:18498094; (Blastula:Sphere, immunohistochemistry) PMID:18498094
- buc (bucky ball): (Cleavage:4-cell, immunohistochemistry) PMID:26253407
- ca15b (carbonic anhydrase 15b): (Cleavage:64-cell, RNA in situ) PMID:23174774; (Blastula:512-cell, RNA in situ) PMID:23174774; 10 more
- cartl: (Blastula:Dome, RNA in situ) PMID:30125742
- ccdc136b: (Zygote:1-cell, RNA in situ) PMID:27477027; (Cleavage:2-cell, RNA in situ) PMID:27477027; 2 more
- ccnb1: (Cleavage:2-cell, RNA in situ) PMID:30930047
- cdk5: (Blastula:256-cell, RNA in situ) PMID:17178437
- cdon: (Blastula:128-cell, RNA in situ) PMID:39239564
- cdx1b: (Cleavage:8-cell, RNA in situ) PMID:18234726
- cfl1: (Cleavage:8-cell, RNA in situ); (Blastula:Sphere, RNA in situ); 23 more
- chd3: (Cleavage:2-cell, RNA in situ) PMID:24779377
- chd4a: (Cleavage:2-cell, RNA in situ) PMID:24779377
- chd4b: (Cleavage:2-cell, RNA in situ) PMID:24779377
- chd8: (Cleavage:2-cell, RNA in situ) PMID:24998929
- cisha: (Cleavage:2-cell, RNA in situ) PMID:24835394
- clcn7: (Blastula:Sphere, RNA in situ) PMID:30867839; (Cleavage:8-cell, RNA in situ) PMID:30867839; 1 more
- cldne: (Cleavage:8-cell, RNA in situ) PMID:20014098
- cpeb1b: (Cleavage:32-cell, RNA in situ) PMID:17703193; (Blastula:Dome, RNA in situ) PMID:17703193; 1 more
- cpsf6: (Cleavage:4-cell, RNA in situ); (Cleavage:8-cell, RNA in situ); 1 more
- crcp: (Blastula:1k-cell, RNA in situ) PMID:27151951; (Cleavage:8-cell, RNA in situ) PMID:27151951; 2 more
- csad (cysteine sulfinic acid decarboxylase): (Blastula:1k-cell, RNA in situ) PMID:22907836; (Zygote:1-cell, RNA in situ) PMID:22907836
- cth1: (Zygote:1-cell, RNA in situ) PMID:10370129; (Cleavage:8-cell, RNA in situ) PMID:10370129
- ctnnb1: (Blastula:High, immunohistochemistry) PMID:25335865; (Blastula:256-cell, immunohistochemistry) PMID:25335865
- cygb2: (Cleavage:8-cell, RNA in situ) PMID:33358912
- dao.2 (D-amino acid oxidase, tandem duplicate 2): (Cleavage:2-cell, RNA in situ); (Zygote:1-cell, RNA in situ)
- dazl: (Cleavage:32-cell, RNA in situ) PMID:16457796
- dchs1b (dachsous cadherin-related 1b): (Cleavage:4-cell, RNA in situ) PMID:26160902
- ddb1: (Cleavage:4-cell, RNA in situ) PMID:26225764; (Zygote:1-cell, RNA in situ) PMID:26225764; 4 more
- ddx4: (Cleavage:2-cell, immunohistochemistry) PMID:10906476; (Cleavage:4-cell, RNA in situ) PMID:27836552; 17 more
- dharma: (Blastula:Sphere, RNA in situ) PMID:10926766; (Blastula:Sphere, RNA in situ) PMID:19101534
- dnd1: (Cleavage:8-cell, RNA in situ) PMID:29632136; (Cleavage:4-cell, RNA in situ) PMID:34214072
- drc9: (Cleavage:2-cell, RNA in situ) PMID:24787902; (Zygote:1-cell, RNA in situ) PMID:24787902
- dusp1: (Cleavage:4-cell, RNA in situ); (Cleavage:2-cell, RNA in situ); 1 more
- eef1a1l1: (Blastula:Dome, RT-PCR) PMID:19201018
- eef2b: (Cleavage:2-cell, RNA in situ); (Cleavage:4-cell, RNA in situ); 1 more
- eif4e1b: (Cleavage:16-cell, RNA in situ) PMID:10653355; (Blastula:512-cell, RNA in situ) PMID:10653355
- elf3: (Blastula:Dome, RNA in situ) PMID:36383615; (Cleavage:16-cell, RNA in situ) PMID:36383615; 1 more
- ep300a: (Zygote:1-cell, RNA in situ) PMID:29409755
- ep300b: (Zygote:1-cell, RNA in situ) PMID:29409755
- esr2a: (Cleavage:2-cell, RNA in situ) PMID:21199655; (Cleavage:8-cell, RNA in situ) PMID:21199655
- ezh1: (Cleavage:2-cell, RNA in situ) PMID:30867490
- ezh2: (Cleavage:2-cell, RNA in situ) PMID:27145952
- fhl1a: (Blastula:512-cell, RNA in situ) PMID:23438903; (Blastula:128-cell, RNA in situ) PMID:23438903
- foxh1: (Blastula:Sphere, RNA in situ) PMID:17850782
- fundc1: (Zygote:1-cell, RNA in situ) PMID:31827208; (Cleavage:8-cell, RNA in situ) PMID:31827208; 1 more
- galnt18a (UDP-N-acetyl-alpha-D-galactosamine:polypeptide N-acetylgalactosaminyltransferase 18a): (Blastula:1k-cell, RNA in situ) PMID:25026003; (Cleavage:2-cell, RNA in situ) PMID:25026003
- gapdhs: (Blastula:Dome, RT-PCR) PMID:19201018
- gdf3: (Zygote:1-cell, RNA in situ) PMID:34214072
- glud1b: (Cleavage:4-cell, RNA in situ); (Cleavage:8-cell, RNA in situ); 1 more
- glulb: (Cleavage:2-cell, RNA in situ); (Cleavage:8-cell, RNA in situ); 1 more
- gmcl1: (Cleavage:4-cell, RNA in situ) PMID:16759283; (Cleavage:2-cell, RNA in situ) PMID:16759283
- gnb1a: (Cleavage:2-cell, RNA in situ); (Cleavage:8-cell, RNA in situ); 1 more
- gnb1b: (Cleavage:8-cell, RNA in situ); (Cleavage:2-cell, RNA in situ); 1 more
- gpc1b: (Cleavage:64-cell, RNA in situ) PMID:24244720
- gpc2: (Cleavage:64-cell, RNA in situ) PMID:24244720
- gpc4: (Cleavage:64-cell, RNA in situ) PMID:24244720
- gpc5a: (Cleavage:64-cell, RNA in situ) PMID:24244720
- gpc5b: (Cleavage:64-cell, RNA in situ) PMID:24244720
- gpc6a (glypican 6a): (Cleavage:64-cell, RNA in situ) PMID:24244720
- gpc6b: (Cleavage:64-cell, RNA in situ) PMID:24244720
- gper1: (Blastula:Dome, RNA in situ) PMID:23583372
- gpia: (Cleavage:4-cell, RNA in situ) PMID:19166981; (Blastula:1k-cell, RNA in situ) PMID:19166981; 1 more
- gpib: (Cleavage:4-cell, RNA in situ) PMID:19166981; (Blastula:Oblong, RNA in situ) PMID:19166981
- gra: (Cleavage:4-cell, RNA in situ) PMID:18507824
- gsc: (Blastula:128-cell, RNA in situ) PMID:8104775; (Cleavage:32-cell, RNA in situ) PMID:8104775; 10 more
- gstt1a: (Cleavage:2-cell, RNA in situ) PMID:24586676; (Zygote:1-cell, RNA in situ) PMID:24586676
- gstt1b (glutathione S-transferase theta 1b): (Cleavage:2-cell, RNA in situ) PMID:24586676; (Zygote:1-cell, RNA in situ) PMID:24586676
- hbae1.1: (Cleavage:4-cell, RNA in situ); (Cleavage:8-cell, RNA in situ); 1 more
- hdac4: (Blastula:256-cell, RNA in situ) PMID:30643696; (Cleavage:16-cell, RNA in situ) PMID:30643696; 1 more
- hmgb1a (high mobility group box 1a): (Cleavage:8-cell, RNA in situ); (Cleavage:2-cell, RNA in situ); 1 more
- hmgb1b: (Cleavage:8-cell, RNA in situ); (Cleavage:4-cell, RNA in situ); 1 more
- hnrnpaba: (Cleavage:4-cell, RNA in situ); (Cleavage:8-cell, RNA in situ); 1 more
- hook2: (Cleavage:4-cell, RNA in situ) PMID:30086300
- hspa5: (Cleavage:4-cell, RNA in situ); (Cleavage:2-cell, RNA in situ); 1 more
- hwa: (Blastula:512-cell, immunohistochemistry) PMID:30467143
- insb: (Blastula:1k-cell, RNA in situ) PMID:16849636; (Blastula:Sphere, RNA in situ) PMID:16849636
- ipo8: (Cleavage:64-cell, RNA in situ) PMID:38052102
- ippk: (Cleavage:8-cell, RNA in situ) PMID:15992547
- irag2: (Zygote:1-cell, immunohistochemistry) PMID:22542100; (Zygote:1-cell, RNA in situ) PMID:22542100; 5 more
- jpt2: (Cleavage:2-cell, RNA in situ); (Cleavage:8-cell, RNA in situ); 1 more
- kctd15a: (Cleavage:4-cell, RNA in situ) PMID:22348293
- khdrbs1a: (Cleavage:8-cell, RNA in situ); (Cleavage:4-cell, RNA in situ); 1 more
- khdrbs1b (KH RNA binding domain containing, signal transduction associated 1b): (Cleavage:8-cell, RNA in situ); (Cleavage:2-cell, RNA in situ); 1 more
- kmt2a: (Cleavage:4-cell, RNA in situ) PMID:21784840
- lama5: (Cleavage:8-cell, RNA in situ); (Cleavage:4-cell, RNA in situ); 1 more
- lmo4la: (Cleavage:2-cell, RNA in situ) PMID:14516683
- lnx2b: (Cleavage:2-cell, RNA in situ) PMID:19668196
- lrwd1: (Blastula:Sphere, RNA in situ) PMID:27910850
- lurap1: (Cleavage:2-cell, RNA in situ) PMID:29116181
- ly97.3: (Blastula:Dome, RNA in situ) PMID:30149151; (Zygote:1-cell, RNA in situ) PMID:30149151
- manf: (Cleavage:64-cell, RNA in situ) PMID:22898306
- marchf8: (Cleavage:2-cell, RNA in situ) PMID:24752240
- mbd3a: (Cleavage:8-cell, RNA in situ); (Cleavage:2-cell, RNA in situ); 1 more
- mcc: (Cleavage:64-cell, RNA in situ) PMID:25183869; (Blastula:1k-cell, RNA in situ) PMID:25183869
- med13b: (Zygote:1-cell, RNA in situ) PMID:25137640; (Cleavage:2-cell, RNA in situ) PMID:25137640
- metrn: (Cleavage:2-cell, RNA in situ); (Cleavage:4-cell, RNA in situ); 1 more
- mgaa: (Cleavage:64-cell, immunohistochemistry) PMID:24525188; (Blastula:Sphere, immunohistochemistry) PMID:24525188
- mid1ip1l: (Zygote:1-cell, immunohistochemistry) PMID:26965374
- mixl1 (Mix paired-like homeobox): (Blastula:Sphere, RNA in situ) PMID:17850782
- mos: (Blastula:1k-cell, RNA in situ) PMID:20103830; (Zygote:1-cell, RNA in situ) PMID:20103830
- mpzl1l: (Cleavage:8-cell, RNA in situ) PMID:24865967; (Blastula:Dome, RNA in situ) PMID:24865967
- mt2: (Cleavage:2-cell, RNA in situ) PMID:15276328; (Cleavage:8-cell, RNA in situ) PMID:15276328; 2 more
- mtrex (Mtr4 exosome RNA helicase): (Cleavage:4-cell, RNA in situ) PMID:17542649
- naa80 (N-alpha-acetyltransferase 80, NatH catalytic subunit): (Cleavage:4-cell, RNA in situ) PMID:39384430
- nanog: (Blastula:1k-cell, RNA in situ) PMID:27125179; (Cleavage:8-cell, RNA in situ) PMID:27125179; 2 more
- nanos1: (Cleavage:4-cell, RNA in situ) PMID:25049415; (Cleavage:4-cell, RNA in situ) PMID:34214072
- nanos3: (Cleavage:4-cell, RNA in situ) PMID:29930176; (Cleavage:4-cell, RNA in situ) PMID:11691838; 2 more
- ndr1: (Cleavage:4-cell, RNA in situ) PMID:16355228; (Cleavage:8-cell, RNA in situ) PMID:16355228; 1 more
- nfr: (Cleavage:8-cell, RNA in situ) PMID:19688271; (Cleavage:4-cell, RNA in situ) PMID:19688271; 2 more
- nphp4 (nephronophthisis 4): (Cleavage:4-cell, RNA in situ) PMID:22550138
- nr3c1: (Cleavage:2-cell, RNA in situ) PMID:21360790
- nr5a2: (Zygote:1-cell, RNA in situ) PMID:27474396; (Cleavage:8-cell, RNA in situ) PMID:27474396; 4 more
- nus1: (Blastula:1k-cell, RNA in situ) PMID:20813898
- optc: (Cleavage:2-cell, RNA in situ); (Cleavage:8-cell, RNA in situ); 1 more
- oxr1b: (Cleavage:16-cell, RNA in situ) PMID:34111665; (Cleavage:2-cell, RNA in situ) PMID:34111665; 2 more
- pabpc1a: (Cleavage:64-cell, RNA in situ) PMID:31399345; (Zygote:1-cell, RNA in situ) PMID:31399345; 1 more
- pdcd10a: (Cleavage:8-cell, RNA in situ) PMID:22182521
- phlda3: (Blastula:256-cell, RNA in situ) PMID:30188605
- pigp: (Blastula:Sphere, RNA in situ) PMID:19465602; (Cleavage:8-cell, RNA in situ) PMID:19465602
- piwil2: (Zygote:1-cell, immunohistochemistry) PMID:20007318; (Zygote:1-cell, RNA in situ) PMID:20007318
- plscr3b: (Cleavage:8-cell, RNA in situ); (Cleavage:2-cell, RNA in situ); 1 more
- polr2a: (Blastula:256-cell, immunohistochemistry) PMID:18498094; (Blastula:Sphere, immunohistochemistry) PMID:18498094
- polr2d: (Blastula:Dome, RT-PCR) PMID:19201018
- pot1: (Cleavage:4-cell, RNA in situ) PMID:35667242
- pou3f3a: (Blastula:128-cell, RNA in situ) PMID:9507055
- pou5f3: (Zygote:1-cell, RNA in situ) PMID:7669688; (Blastula:128-cell, RNA in situ) PMID:7669688; 4 more
- psen1: (Cleavage:8-cell, RNA in situ) PMID:10521267
- ptenb (phosphatase and tensin homolog B): (Cleavage:32-cell, RNA in situ) PMID:19515017
- ptger3: (Blastula:High, RNA in situ) PMID:28254818
- pth2: (Cleavage:32-cell, RNA in situ) PMID:21880859; (Blastula:Sphere, RNA in situ) PMID:21880859
- pth2ra: (Cleavage:64-cell, RNA in situ) PMID:21880859; (Cleavage:32-cell, RNA in situ) PMID:21880859; 1 more
- ptpn11a: (Cleavage:2-cell, RNA in situ) PMID:17603482
- ptpn9a: (Zygote:1-cell, RNA in situ) PMID:24727614
- ptpra (protein tyrosine phosphatase receptor type A): (Cleavage:2-cell, RNA in situ) PMID:11731262
- pum2: (Cleavage:2-cell, RNA in situ) PMID:21660475; (Zygote:1-cell, RNA in situ) PMID:21660475; 1 more
- rac3a: (Cleavage:4-cell, RNA in situ); (Cleavage:2-cell, RNA in situ); 1 more
- raf1a: (Cleavage:2-cell, RNA in situ) PMID:17603482
- rangrf: (Blastula:256-cell, RNA in situ) PMID:26903377; (Blastula:Sphere, RNA in situ) PMID:26903377
- rgs14a: (Cleavage:4-cell, RNA in situ) PMID:25049415
- rigi: (Cleavage:64-cell, RNA in situ) PMID:35589132; (Zygote:1-cell, RNA in situ) PMID:35589132; 2 more
- rnaset2: (Cleavage:16-cell, RNA in situ) PMID:19619322
- rnaset2l (ribonuclease T2, like): (Cleavage:16-cell, RNA in situ) PMID:19619322
- rnd1b: (Blastula:Sphere, RNA in situ) PMID:23922899
- rpl13a: (Blastula:Dome, RT-PCR) PMID:19201018
- rspo3: (Cleavage:16-cell, RNA in situ) PMID:24918770; (Blastula:Sphere, RNA in situ) PMID:24918770; 3 more
- sar1b: (Zygote:1-cell, RNA in situ) PMID:25559265
- sass6: (Cleavage:2-cell, RNA in situ) PMID:17950723
- scube1: (Cleavage:8-cell, RNA in situ) PMID:23271740; (Blastula:Sphere, RNA in situ) PMID:23271740; 1 more
- scube3: (Blastula:Sphere, RNA in situ) PMID:24849601; (Zygote:1-cell, RNA in situ) PMID:24849601; 1 more
- sdha: (Blastula:Dome, RT-PCR) PMID:19201018
- sec14l8: (Blastula:1k-cell, RNA in situ) PMID:28463110; (Zygote:1-cell, RNA in situ) PMID:28463110
- sec61a1b: (Cleavage:2-cell, RNA in situ); (Cleavage:4-cell, RNA in situ); 1 more
- septin15: (Cleavage:2-cell, RNA in situ); (Cleavage:8-cell, RNA in situ); 1 more
- si:dkey-23i12.5 (si:dkey-23i12.5): (Blastula:Sphere, RNA in situ) PMID:27910850
- slc6a6b: (Cleavage:4-cell, RNA in situ) PMID:18407297
- snai1a: (Cleavage:2-cell, RNA in situ) PMID:8306883
- soul4: (Cleavage:8-cell, RNA in situ) PMID:21440679
- sox11a: (Blastula:Sphere, RNA in situ) PMID:27910850
- spast: (Zygote:1-cell, RNA in situ) PMID:39334479
- stat3: (Cleavage:8-cell, RNA in situ) PMID:28222105
- stk25b: (Cleavage:8-cell, RNA in situ) PMID:22182521
- suv39h1a: (Cleavage:2-cell, RNA in situ) PMID:16980612
- suv39h1b: (Cleavage:4-cell, RNA in situ); (Cleavage:2-cell, RNA in situ); 1 more
- sybu: (Cleavage:32-cell, RNA in situ) PMID:20150281; (Cleavage:64-cell, RNA in situ) PMID:20150281
- tango2: (Blastula:1k-cell, RNA in situ) PMID:36261532
- tdgf1: (Blastula:Sphere, RNA in situ) PMID:17850782
- tdrd7a: (Cleavage:4-cell, RNA in situ) PMID:18507824
- tecpr2: (Zygote:1-cell, RNA in situ) PMID:41298403
- tgif1: (Zygote:1-cell, RNA in situ) PMID:17998248
- tinf2: (Cleavage:4-cell, RNA in situ) PMID:35667242
- tiprl: (Cleavage:2-cell, RNA in situ) PMID:22841785
- trpv4: (Cleavage:4-cell, RNA in situ) PMID:17161658
- tspo: (Cleavage:4-cell, RNA in situ) PMID:19723704; (Cleavage:16-cell, RNA in situ) PMID:19723704; 4 more
- ttc28 (tetratricopeptide repeat domain 28): (Cleavage:8-cell, RNA in situ) PMID:29738714; (Blastula:Dome, RNA in situ) PMID:29738714
- tubg1: (Blastula:256-cell, RNA in situ) PMID:18243062; (Cleavage:32-cell, RNA in situ) PMID:18243062
- ube2l3a: (Cleavage:8-cell, RNA in situ); (Cleavage:2-cell, RNA in situ); 1 more
- ube2m: (Cleavage:2-cell, RNA in situ); (Cleavage:4-cell, RNA in situ); 1 more
- unga (uracil DNA glycosylase a): (Blastula:256-cell, immunohistochemistry) PMID:24739389; (Cleavage:64-cell, immunohistochemistry) PMID:24739389; 1 more
- vamp2: (Cleavage:4-cell, immunohistochemistry) PMID:16876784; (Cleavage:4-cell, immunohistochemistry) PMID:18313658; 6 more
- vox: (Cleavage:16-cell, RNA in situ) PMID:28066781; (Cleavage:8-cell, RNA in situ) PMID:28066781
- vsx1: (Blastula:1k-cell, immunohistochemistry) PMID:24296303; (Blastula:Dome, immunohistochemistry) PMID:24296303
- wls: (Zygote:1-cell, immunohistochemistry) PMID:25934698; (Cleavage:8-cell, immunohistochemistry) PMID:25934698; 1 more
- wnt8a (wingless-type MMTV integration site family, member 8a): (Cleavage:4-cell, RNA in situ) PMID:26160902; (Cleavage:32-cell, RNA in situ) PMID:26160902
- wu:fb74g02: (Cleavage:2-cell, RNA in situ); (Cleavage:8-cell, RNA in situ); 1 more
- wu:fb80e01: (Cleavage:8-cell, RNA in situ); (Cleavage:4-cell, RNA in situ); 1 more
- wu:fc18c07: (Cleavage:8-cell, RNA in situ); (Cleavage:2-cell, RNA in situ); 1 more
- wu:fc24e06: (Cleavage:8-cell, RNA in situ); (Cleavage:4-cell, RNA in situ); 1 more
- wu:fc51d09: (Cleavage:2-cell, RNA in situ); (Cleavage:8-cell, RNA in situ); 1 more
- wu:fc57f07: (Cleavage:4-cell, RNA in situ); (Cleavage:2-cell, RNA in situ); 1 more
- xrcc5: (Cleavage:2-cell, RNA in situ) PMID:15914672
- ybx1: (Cleavage:4-cell, RNA in situ) PMID:31399345; (Zygote:1-cell, RNA in situ) PMID:31399345; 2 more
- zdhhc13 (zDHHC palmitoyltransferase 13): (Blastula:1k-cell, RNA in situ) PMID:24702307; (Cleavage:8-cell, RNA in situ) PMID:24702307
- zdhhc16a: (Cleavage:4-cell, RNA in situ) PMID:26663717; (Blastula:128-cell, RNA in situ) PMID:26663717
- zfand5a: (Cleavage:2-cell, RNA in situ); (Cleavage:8-cell, RNA in situ); 1 more

Further genes annotated to more specific terms (45):
eomesa, axin2, bty, foxa3, mttp, foxb1a, lft1, foxi1, lfng, spns2, fgf17, dact2, il17rd, wnt11f2, mapk3, mxtx2, cxcr4b, spry4, mapk1, chrd, klf17, fat1a, fgf3, lft2, aplnra,
sebox, ved, agr1, gja1b, grhl3, ndr2, rbp7a, eif4g2a, prr12b, mex3b, cyp26c1, rasgef1ba, fgf8a, trim46a, acvr1ba, tbxta, tjp3, gata5, hspb1, sox19a
